Organism: Homo sapiens
Source: ChEA3 tissue library, all tissues
Content: genes co-expressed with the factor in samples of this tissue

Co-expressed genes (300):
SP140, AKNA, CARD11, NLRC5, IL21R, MAP4K1, STK4, IKZF1, PAX5, PSD4, TRIM22, GVINP1, ETS1, ARAP2, PTPRC, SLAMF6, FNBP1, WIPF1, FNDC9, DOCK8, FCMR, IRF4, CYTH1, RUNX3, NLRC3,
RASAL3, TMEM244, PPP1R16B, IL16, CCDC88C, CD19, CLEC2D, CD48, ATM, BLK, SP100, RHOH, CLEC17A, CIITA, ANKRD44, PIK3CD, BTG1, CD22, HVCN1, P2RY10, EVL, DOCK2, P2RY8, BCL2, CCDC88B,
CD3E, LY75, PRKCH, PLEKHM1P1, TMC6, PLEKHA2, HCLS1, TMC8, ITK, CD79A, MYO1G, TBC1D10C, LCP1, CORO1A, FCRLA, JAK3, FCRL3, MOB3A, CYTIP, ACAP1, CARMIL2, DENND1C, ARHGAP45, RASSF5, RIPOR2,
ITGAL, ARHGAP30, TRAV8-6, TLR10, TRAF3IP3, PTPN6, CD37, SASH3, FCRL2, CD53, MS4A1, TMEM131L, NIBAN3, SEPTIN1, GCSAM, CCDC69, CFLAR, REL, TAGAP, DENND2D, IKZF2, FCRL1, NCKAP1L, BTN3A1, PIK3CG,
ARHGEF1, CSK, TNFRSF13C, TBC1D27P, CD226, IL12RB1, CD6, CD28, PTK2B, PCED1B, SPN, TFEB, HLA-DQA1, GIMAP1, AKAP13, CYLD, GIMAP5, AC013264.1, RNF213, HLA-E, CASP8, AICDA, SLFN5, CDC42SE1, NFATC2,
CD247, TCF7, PCSK7, RAC2, ZC3H12D, SYNE3, ZNF101, SP110, DOCK10, RCSD1, CTB-133G6.1, HLA-B, LY9, MCOLN2, GRAPL, P2RX5, HELB, INPP5D, FCER2, RINL, BIN2, ARHGAP25, TNFAIP8, THEMIS, HLA-A,
CD69, SPIB, DGKA, PRKCB, TAP1, PARVG, LAX1, SKAP1, GIMAP4, IRF1, ZAP70, STK17B, IPCEF1, SFI1, IL2RG, LAPTM5, CCR6, IRAG2, APOBEC3G, APBB1IP, KLF13, IL10RA, RASGRP2, KLRD1, BTN3A3,
SEMA4D, LIMD2, FCRL5, ST6GAL1, TLR7, TRANK1, CDC42SE2, ATP2A3, TNFRSF13B, IL7R, TESPA1, STAT6, SIDT1, APOL6, TC2N, TNFRSF9, NKG7, PTPRCAP, B2M, SSH2, SLFN12L, ARHGAP15, PTPN22, HLA-DOA, BCAS4,
WDFY4, TRIM38, ENTPD1, MBNL1, CXCR5, MALT1, UBASH3A, CTD-2207O23.3, TXNIP, GPR65, KIAA0040, ERAP2, BIRC3, SUN2, CR2, ORAI2, STK10, PARP8, TRAC, RFTN1, RASGRP1, RESF1, BICDL1, RBL2, CYFIP2,
FMNL1, SCIMP, IGHM, FGD2, GPR55, IRF9, PHF20, LCK, SELPLG, GPR15, LSP1, SIPA1, IRAK4, RPS6KB2, PRF1, FAM53B, FYB1, PIM2, PIK3R6, GPSM3, FLT3LG, PSMB9, CLECL1, RP4-583P15.14, MLLT6,
XAF1, SYNRG, DEF6, ADCY7, IL4R, SYK, ERN1, GIMAP6, RP11-686D22.10, ZBP1, KLHL6, TEP1, IL2RB, SLC12A6, PAG1, WAS, ARHGAP9, MX2, FCHO1, FGD3, CYBC1, RASGRP3, TNFRSF14, PYHIN1, CD180,
ARHGEF3, RP11-75L1.2, ZBTB32, EEF2KMT, PIK3IP1, ITGA4, PRDM2, GPR174, CEBPZ, SORL1, RP11-330H6.5, CD8A, TRIM56, SP140L, MAP3K14, PARP14, NLRP1, LPXN, CHFR, CCR7, ALOX5AP, SMAP2, GMIP, PDCD1, GBP2

Transcription factor: IKZF3 (IKAROS family zinc finger 3)
